Organism: Schizosaccharomyces pombe
Source: PomBase single-locus phenotype annotations

Genes whose perturbation gives this phenotype (14):
- cut2 (securin cut2): cut2(81-156) (partial_amino_acid_deletion, Overexpression, microscopy) PMID:16483313
- dri1 (RNA-binding protein involved in heterochromatin assembly Dri1): dri1delta (deletion, microscopy) PMID:33946513
- alp14 (microtubule polymerase alp14): alp14deltaTOG (partial_amino_acid_deletion, Not assayed or wild type, microscopy) PMID:24790093; alp14deltatubBD (partial_amino_acid_deletion, Not assayed or wild type, microscopy) PMID:24790093
- csi2 (protein Csi2): csi2delta (deletion, microscopy) PMID:25253718
- ase1 (antiparallel microtubule cross-linking factor Ase1): ase1delta (deletion, microscopy) PMID:34080538
- mal3 (microtubule-binding protein Mal3): mal3(1-143) (partial_amino_acid_deletion, Not assayed or wild type, microscopy) PMID:30973898
- csi1 (protein Csi1): csi1delta (deletion, microscopy) PMID:25253718
- alp7 (kinetochore-associated protein Alp7): alp7-738 (unknown, Not assayed or wild type, microscopy) PMID:14742702
- amo1 (nuclear rim protein Amo1): amo1delta (deletion, microscopy) PMID:15797925
- cut7 (kinesin-5 family plus-end directed microtubule motor, bimC subfamily Cut7): cut7-T1011Q (amino_acid_mutation, Not assayed or wild type, microscopy) PMID:9490630; cut7-T1011E (amino_acid_mutation, Not assayed or wild type, microscopy) PMID:9490630; cut7-T1020A,S1022A,T1024A (amino_acid_mutation, Not assayed or wild type, microscopy) PMID:9490630; 5 more
- tel1 (ATM checkpoint kinase): tel1delta (deletion, microscopy) PMID:24806815
- dma1: dma1delta (deletion, microscopy) PMID:22809626; dma1+ (wild_type, Overexpression, microscopy) PMID:22809626
- dis1 (TOG/XMAP215 microtubule plus end tracking polymerase Dis1): dis1- (unknown, Not assayed or wild type, microscopy) PMID:14742702
- rad3 (ATR checkpoint kinase Rad3): rad3delta (deletion, microscopy) PMID:24806815

Phenotype: normal protein localization to mitotic spindle
A cell phenotype observed in the vegetative growth phase of the life cycle in which the localization of a protein to the mitotic spindle is normal (i.e. indistinguishable from wild type).
Identifier: FYPO:0002966
Synonyms: normal protein localisation to mitotic spindle; normal protein localization to mitotic spindle during vegetative growth
Parent terms: is a normal protein localization during mitosis
